# CELSR1-related late-onset primary lymphedema

Organism: Homo sapiens
Source: Orphanet rare diseases and associated genes

A rare genetic primary lymphedema characterized by unilateral or bilateral lower limb lymphedema of variable severity. The condition shows almost complete penetrance with onset in childhood or adolescence in females, whereas in males it shows incomplete penetrance with later onset of disease. Lymphoscintigraphy in more severely affected individuals reveals lymphatic abnormalities consistent with lymphangiectasia, valve dysfunction, and thoracic duct reflux.

Associated genes (1):
- CELSR1 (cadherin EGF LAG seven-pass G-type receptor 1): disease-causing germline mutation(s), PMID:26855770 PMID:31215153

Identifier: ORPHA:569816
Parent terms: is a Late-onset primary lymphedema without systemic or visceral involvement
